sn-glycerol 3-phosphatase activity
Saccharomyces cerevisiae S288C, Gene Ontology annotations

Catalysis of the reaction: H2O + sn-glycerol 3-phosphate = glycerol + phosphate.

Identifier: GO:0043136
Parent terms: is a phosphatase activity
Aspect: molecular function
Evidence codes: EXP inferred from experiment; IDA direct assay; IEA electronic annotation

Genes annotated directly (3):
- PYP1 (putative phosphoric monoester hydrolase): enables, IDA PMID:30240188
- GPP1 (glycerol-1-phosphatase GPP1): enables, EXP PMID:8662716; IEA
- GPP2 (glycerol-1-phosphatase GPP2): enables, EXP PMID:8662716; IEA
